positive regulation of histone H3-K9 acetylation
Homo sapiens, miEAA, miRPathDB GO Biological process mature

microRNAs (1):
- hsa-miR-146a-5p
